Organism: Homo sapiens
Source: CellMarker 2.0
Tissue: Undefined
Condition: normal

Marker genes (1):
- A2B5: experiment (PMID 9778152)

Cell type: Oligodendrocyte progenitor cell, Undefined
Cell Ontology: CL:0002453
Papers: Monoclonal antibody 14F7, which recognizes a stage-specific immature oligodendrocyte surface molecule, inhibits oligodendrocyte differentiation mediated in co-culture with astrocytes. Journal of neuroscience research 1998 (PMID 9778152)
